# hereditary spastic paraplegia 91

Organism: Homo sapiens
Source: Alliance of Genome Resources disease annotations
Evidence codes: IAGP association of genotype and phenotype

A hereditary spastic paraplegia that has material basis in heterozygous mutation in the SPTAN1 gene on chromosome 9q34.

Associated genes (1):
- SPTAN1 (spectrin alpha, non-erythrocytic 1): implicated, IAGP

Identifier: DOID:0070643
Synonyms: autosomal dominant spastic paraplegia 91; autosomal dominant spastic paraplegia 91 with or without cerebellar ataxia; SPG91
Parent terms: is a autosomal dominant disease; is a hereditary spastic paraplegia
